# NCIH1963

Organism: Homo sapiens
Source: Harmonizome dataset CCLE Cell Line Gene Mutation Profiles
Set type: cell line
Association: gene-cell line associations by mutation of gene in cell line
Measurement: gene mutation by hybrid capture sequencing

disease: carcinoma; small cell lung cancer (Cell Line Ontology, CLO_0008034)

Genes (99):
TCERG1L, KALRN, MAP3K14, LRRC7, PIK3R1, ADGRG4, MIEN1, RAPGEF2, FURIN, MAP3K1, CHEK2, PGR, GHR, SLCO4A1, SOX11, CREB3L2, KMT2A, RB1, LRRK2, RECQL4, STAG3, RPS6KA5, RAP1GDS1, MOK, TP53,
SEPTIN9, GMPS, TRIM42, ADAM28, MAML2, ZFYVE9, RIMS2, DNMT3B, FBN2, MYO18B, KLK7, GRIA3, ROR2, PAX3, PKHD1, GUCY2C, ILK, PIK3CG, ACACA, KAT6B, EPHB6, PIK3C2G, CNTN6, TFR2, ASPH,
NUP153, AAK1, MPPED2, SCYL1, NCAM1, CHD9, CYP1A2, LRP1B, MYH11, STK31, AKAP12, HNF1A, ETV1, ADGRB3, TRIM33, NR1H2, PDK1, DST, CEP43, EIF2AK3, CSNK1A1L, NLRP3, COQ8A, TMEM123, DGKB,
CREBBP, WDHD1, VEGFC, DBF4, HIF1A, FLI1, MAML3, PRKDC, EDN1, CLTCL1, CSMD3, EPHA6, FN1, CHRNA5, TRIM36, ROS1, SMG1, CD40, FHIT, PMS1, APBB1IP, ALPK1, TTN, MYO3A
